Organism: Mus musculus
Source: Alliance of Genome Resources curated wild-type expression
Aspect: anatomical structure

Genes expressed here (11):
- Dll4 (delta like canonical Notch ligand 4): (TS17, knock-in reporter) PMID:15923152
- Eya1 (EYA transcriptional coactivator and phosphatase 1): (TS19, RNA in situ) PMID:9006082
- Eya2 (EYA transcriptional coactivator and phosphatase 2): (TS19, RNA in situ) PMID:9006082
- Fgf8 (fibroblast growth factor 8): (TS15, RNA in situ) PMID:7768185
- Foxd1 (forkhead box D1): (TS19, RNA in situ) PMID:7815060
- Foxg1 (forkhead box G1): (TS19, RNA in situ) PMID:7815060
- Fut4 (fucosyltransferase 4): (TS15, immunohistochemistry) PMID:15951026
- Mmp9 (matrix metallopeptidase 9): (TS19, RNA in situ) PMID:7493406
- Pax2 (paired box 2): (TS19, RNA in situ) PMID:8951055; (TS17, immunohistochemistry) PMID:18700968; 1 more
- Pclaf (PCNA clamp associated factor): (TS17, RNA in situ) PMID:16815099
- Six3 (sine oculis-related homeobox 3): (TS15, RNA in situ) PMID:8575305

Structure: optic recess
Identifier: EMAPA:16902
Parent terms: part of 3rd ventricle
